# GGAAGAC

Organism: Gallus gallus
Source: miEAA, miRBase Seed family mature

microRNAs (2):
gga-miR-7, gga-miR-7b
